positive regulation of cellular response to oxidative stress
Mus musculus, Gene Ontology annotations

Any process that activates or increases the frequency, rate or extent of cellular response to oxidative stress.

Identifier: GO:1900409
Synonyms: up regulation of cellular response to oxidative stress; up-regulation of cellular response to oxidative stress; upregulation of cellular response to oxidative stress
Parent terms: is a positive regulation of cellular process; is a regulation of cellular response to oxidative stress; is a positive regulation of response to oxidative stress
Regulates: positively regulates cellular response to oxidative stress
Aspect: biological process
Evidence codes: IEA electronic annotation; ISO sequence orthology

Genes annotated directly (3):
- Hdac6 (histone deacetylase 6): involved in, ISO
- Fads2 (fatty acid desaturase 2): involved in, ISO; IEA
- Trpm2 (transient receptor potential cation channel, subfamily M, member 2): involved in, ISO
